Organism: Homo sapiens
Source: GenCC gene-disease validity submissions

Genes (1):
- TNNT1 (troponin T1, slow skeletal type): strong (autosomal recessive, PanelApp Australia) PMID:10952871 PMID:29178646

Disease: nemaline myopathy 5B, autosomal recessive, childhood-onset
Identifier: MONDO:0957281
